cytosolic ribosome assembly
Escherichia coli K-12, Gene Ontology annotations

The aggregation, arrangement and bonding together of the large and small ribosomal subunits into a functional cytosolic ribosome. Distinct stages of this process take place first in the nucleolus, then in the nucleus and finally in the cytosol.

Identifier: GO:0042256
Synonyms: mature ribosome assembly
Parent terms: is a ribosome assembly
Aspect: biological process
Evidence codes: IEA electronic annotation; IMP mutant phenotype

Genes annotated directly (3):
- rplV (50S ribosomal subunit protein L22): acts upstream of or within, IMP PMID:384161
- rpmA (50S ribosomal subunit protein L27): acts upstream of or within, IMP PMID:26475831
- rsfS (ribosomal silencing factor RsfS): involved in, IEA
